# adherens junction

Organism: Homo sapiens
Source: Harmonizome dataset KEGG Pathways
Set type: pathway
Association: protein-pathway associations from curated pathways
Measurement: association by literature curation

A cell junction at which anchoring proteins (cadherins or integrins) extend through the plasma membrane and are attached to actin filaments. (Gene Ontology, GO_0005912)

Genes (75):
WASF1, FGFR1, IGF1R, ACTN3, WASF3, EP300, CTNNA1, SMAD3, SMAD4, RHOA, WAS, EGFR, WASF2, CDC42, TGFBR1, CTNNB1, SNAI1, ACTN4, SMAD2, MET, WASL, NECTIN3, AFDN, PARD3, CREBBP,
CSNK2B, IQGAP1, ACP1, RAC1, CTNND1, SRC, NECTIN4, SORBS1, TCF7L2, ERBB2, RAC2, BAIAP2, SSX2IP, FARP2, NECTIN2, PTPN1, MAP3K7, ACTB, LMO7, SNAI2, VCL, ACTN1, ACVR1C, ACTG1, PTPRF,
PTPRJ, PTPN6, INSR, CTNNA3, RAC3, FYN, CSNK2A1, TGFBR2, NECTIN1, NLK, FER, TCF7, TJP1, PTPRB, ACVR1B, MAPK3, YES1, LEF1, PTPRM, MAPK1, CTNNA2, ACTN2, CSNK2A2, CDH1, TCF7L1

Link: http://www.genome.jp/kegg/pathway/hsa/hsa04520.html
